# cone-rod dystrophy 6

Organism: Caenorhabditis elegans
Source: Alliance of Genome Resources disease annotations
Evidence codes: IEA electronic annotation

A cone-rod dystrophy that has material basis in heterozygous mutation in the GUCY2D gene on chromosome 17p13.1.

Associated genes (8):
- gcy-22 (Receptor-type guanylate cyclase gcy-22): implicated via orthology, IEA based on GUCY2D (Hsa), Gucy2e (Mmu)
- odr-1 (guanylate cyclase): implicated via orthology, IEA based on GUCY2D (Hsa), Gucy2e (Mmu)
- gcy-27 (Receptor-type guanylate cyclase gcy-27): implicated via orthology, IEA based on GUCY2D (Hsa), Gucy2e (Mmu)
- gcy-20 (Receptor-type guanylate cyclase gcy-20): implicated via orthology, IEA based on GUCY2D (Hsa), Gucy2e (Mmu)
- gcy-3 (Guanylate cyclase;Receptor-type guanylate cyclase gcy-3): implicated via orthology, IEA based on GUCY2D (Hsa), Gucy2e (Mmu)
- gcy-2 (pseudo): implicated via orthology, IEA based on GUCY2D (Hsa), Gucy2e (Mmu)
- gcy-1 (Receptor-type guanylate cyclase gcy-1): implicated via orthology, IEA based on GUCY2D (Hsa), Gucy2e (Mmu)
- gcy-14 (Receptor-type guanylate cyclase gcy-14): implicated via orthology, IEA based on GUCY2D (Hsa), Gucy2e (Mmu)

Identifier: DOID:0111011
Synonyms: Cone degeneration, autosomal dominant progressive; CORD6; RCD2; retinal cone dystrophy 2
Parent terms: is a cone-rod dystrophy; is a retinitis pigmentosa
